CDC42SE1 (Homo sapiens): relations recorded in MSigDB transcription factor motif sets

CDC42SE1 has its expression controlled by CEBPA; ETS2; ETV4; FOXN1; HMGA1; LEF1; MAFG; MYOD1; NFE2L1; NFE2L2; NHLH1; PAX4; REL; RELA; REPIN1; SOX9; SP1; TCF12; TCF3; TFAP4; UBP1; ZHX2.